Organism: Homo sapiens
Source: Enrichr library ARCHS4 TFs Coexp
Set type: genes whose expression correlates most with the named gene across public RNA-seq samples
Resource: http://amp.pharm.mssm.edu/archs4

Genes (299):
AASS, ABHD1, AC005281.1, AC006386.1, AC009967.3, AC012005.1, AC016712.1, AC016739.2, AC018738.2, AC073065.3, AC074019.2, AC083899.1, AC090498.1, AC110926.4, AC156455.2, ACOT13, ALDH7A1, ALG14, ANKRD18CP, ANKRD19P, AP002381.2, APOBEC3D, APOOL, ATAD3C, ATG10,
ATP5F1A, ATP5F1AP2, ATP5PF, ATP6V1C2, BNIP3P17, BNIP3P37, BOLA2, BTBD7P1, C17orf75, C1orf167, C2orf92, C4orf36, CA5A, CATSPERG, CCDC74BP1, CENATAC, CENPK, CFAP251, CFAP74, CFAP97D1, CHEK2, CHST6, CHURC1-FNTB, CMB9-22P13.1, CMC2,
CNIH4, CNPY2, COA8, COMMD1, COMMD6, COX16, COX17, CRIPTO, CTC-260F20.3, CTD-2521M24.4, CYP3A43, DDX52, DNMT3A, DOC2A, DPPA4, DUSP28, EEF1E1, EEF1GP1, EFCAB11, ELOC, EMC4, EXOSC8, EYS, FAM124A, FAM221A,
FCRL6, FLVCR1, FMC1, FUT1, FUT2BP, GAPDHP72, GEMIN6, GJC1, GLB1L3, GTF2A2, GTF2H5, HCAR1, HELLS, HEPACAM, HERC2P8, HMGB1P5, HYPK, IKBKB, IL12RB1, IZUMO2, KB-1980E6.2, KIR2DL3, KNOP1, L1TD1, LDHBP1,
LIPH, LRMDA, LRRC69, LRTOMT, LSM3, LSM5, LSM8, LYRM4, MARVELD2, MARVELD3, MATK, MED15P9, METTL2A, METTL5, MGC2752, MIX23, MMACHC, MORN3, MPLKIP, MRPL13, MRPL22, MRPL47, MRPL48, MRPL51, MRPL57,
MRPS17, MRPS17P1, MRPS18C, MRPS23, MRPS33, MTIF3, MTND4P30, MYO15A, NACA4P, NANOG, NDUFA3, NDUFB6, NDUFC2-KCTD14, NDUFV3, NPFFR1, NR6A1, NSRP1, NUBPL, NUGGC, P2RX5-TAX1BP3, PAAF1, PAN3, PCDHB1, PCDHGA6, PCLAF,
PDE11A, PDE4C, PDHB, PDZD7, PFDN4, PGBD4, PHAX, PKD1L2, POLR3K, PRICKLE4, PRR19, PSMA2, PSMA3, PSMC3IP, PTCD1, RAD9A, RAET1E, RBIS, RBX1, RNASEK-C17orf49, RNF7, RNFT2, RP1-296G17.3, RP1-34L19.1, RP11-111M22.2,
RP11-153I24.5, RP11-154D6.2, RP11-15G8.1, RP11-231P20.2, RP11-270M14.1, RP11-2I17.1, RP11-307A17.2, RP11-339B9.1, RP11-345J4.5, RP11-354K4.1, RP11-435I10.4, RP11-465N4.2, RP11-475C16.1, RP11-484L7.1, RP11-515E23.1, RP11-566K19.12, RP11-570L14.1, RP11-58E21.1, RP11-624J6.2, RP11-691N7.6, RP11-745O10.4, RP11-7F17.1, RP11-804M7.1, RP11-809N15.3, RP11-874G11.1,
RPL10AP6, RPL13AP3, RPL17-C18orf32, RPL21, RPL23AP95, RPL24, RPL26L1, RPL29P25, RPL31P11, RPL34, RPL35A, RPL36A-HNRNPH2, RPL37AP1, RPL39L, RPLP1, RPP14, RPS27L, RPS28, RPS4XP22, RSKR, SALL4, SCLY, SCYL3, SERF1A, SHOX,
SKA1, SLC25A16, SLC25A48, SLC26A8, SLC2A3, SLC35E3, SLC52A1, SLIRP, SLITRK5, SNRNP35, SNRPD1, SNRPF, SNRPG, SRP19, SUN3, SUZ12P1, TERB1, TERF1, TMA7, TMEM170A, TMEM258, TMEM266, TMEM68, TMPRSS11BNL, TPRKB,
TRIM72, TRIML2, TSLIG1, TSLIG3C, TSPAN10, TVP23C, TXNDC17, UQCR10, USHBP1, USP8, VASH2, VENTX, WDR12, XPNPEP3, YWHAQP5, Z97634.3, ZBTB25, ZBTB3, ZBTB8A, ZBTB8B, ZFP42, ZNF121, ZNF26, ZNF273, ZNF283,
ZNF329, ZNF347, ZNF397, ZNF419, ZNF486, ZNF506, ZNF626, ZNF665, ZNF677, ZNF688, ZNF716, ZNF724, ZNF726, ZNF766, ZNF788P, ZNF793, ZNF8, ZNF814, ZNF826P, ZNF829, ZNF850, ZNF891, ZNF99, ZNG1E

Gene list: ZNF90 human tf ARCHS4 coexpression
